# DYSKERATOSIS CONGENITA

Organism: Homo sapiens
Source: Enrichr library ClinVar 2025
Set type: genes associated with a disease
Resource: https://www.ncbi.nlm.nih.gov/clinvar/

Genes (13):
ACD CTC1 DKC1 NHP2 NOP10 PARN POT1 RTEL1 TERT TINF2 TNFRSF6B TP53 WRAP53
